# thiosulfate-cyanide sulfurtransferase activity

Organism: Escherichia coli K-12
Source: Gene Ontology annotations
Aspect: molecular function
Evidence codes: IBA biological aspect of ancestor; IDA direct assay; IEA electronic annotation

Catalysis of the reaction: thiosulfate + hydrogen cyanide = thiocyanate + sulfite + 2 H+.

Genes annotated directly (7):
- glpE (thiosulfate sulfurtransferase GlpE): enables, IDA PMID:10735872; IEA; IBA
- moeB (molybdopterin-synthase adenylyltransferase): enables, IBA
- pspE (thiosulfate sulfurtransferase PspE): enables, IDA PMID:3553189; IEA; IBA
- sseA (3-mercaptopyruvate sulfurtransferase): enables, IDA PMID:11445076; IDA PMID:7982894; IEA
- thiF (sulfur carrier protein ThiS adenylyltransferase): enables, IBA
- ygaP (thiosulfate sulfurtransferase YgaP): enables, IDA PMID:24958726; IDA PMID:25204500; IEA; IBA
- ynjE (molybdopterin synthase sulfurtransferase): enables, IEA

Identifier: GO:0004792
Parent terms: is a sulfurtransferase activity
